Organism: Homo sapiens
Source: TFLink, small- and large-scale evidence (part 2 of 4)

Targets, continued:
ADAM11, ASPHD2, ATAD5, HCN2, ZDHHC6, SLC25A51, ZNF45, BBS7, ARHGAP1, UMPS, BCL6B, ATXN3, RTN4IP1, OASL, MTMR7, DCUN1D1, RXRA, BANP, BZW1, PRKDC, TMEM143, MBD5, DNAAF19, CBLB, MCFD2,
QRICH1, MIA3, PTPN14, FAM167A, TLE1, SLC25A15, YIPF4, RGS8, CDKN2A, CAPN10, S100A8, PTK2, ZNF239, TMEFF2, PGPEP1, BUB1B, HOXB2, POLDIP2, SMARCA2, PEX14, CAMKMT, PLEKHN1, TBX10, ZSCAN23, FAM43A,
BRCA2, ABCB8, MLPH, TEX10, RNF8, CCNF, MSH3, ZHX1, TRBV30, HOXC4, C6orf52, HINFP, RBM12B, TTC9C, RNF40, PGAM2, ACOT7, TRBJ2-2P, VCL, AREG, STK26, RABAC1, UIMC1, AHCYL1, ULBP1,
BCL2L11, CPEB3, GFUS, ZBTB9, ZFR, NCOA7, IL18, PSMF1, LEAP2, ADAMTS17, BCAT2, FADS2, MCOLN1, NFE2L1, TGIF1, APBA1, ISOC1, FAM185A, AGPAT1, SNX27, MPHOSPH6, ASCC3, ANO10, FRAT1, RFK,
ST3GAL2, UPK3B, BRD2, MRI1, EIF3H, MRPS2, ZDHHC12, PINK1, ZNF736, RECQL, ECSIT, CD99L2, SAT1, PALMD, STRADB, CRY2, E2F5, SMARCAL1, UNC13B, ALDH5A1, CACNG7, PPP2R1B, LRRC15, NBR1, MALRD1,
ITGAX, TNNI3, MTA3, ORC5, RNF139, LOC645967, ZCWPW2, FUCA2, SLC35E4, SNRNP200, SLC25A23, RXYLT1, UCKL1, SNX15, SMNDC1, PEX11A, LMBR1, GPR137C, PRPF38B, ATP2A1, GBA2, OAT, ID2, RPL36A, MACF1,
GPANK1, NUDT5, HMGB2, P4HB, ARHGDIB, MSC, ST8SIA4, DSC2, RTRAF, RBM25, NR4A2, SNRPD1, SNX19, BCAS1, RETSAT, TEAD3, ARHGEF17, MAP7, POLR2L, ARHGAP31, SLTM, SLC25A6, MSL1, HSPB8, SPO11,
HNRNPH3, FBXW8, OXR1, CXADR, CLDN7, TRIP6, CPLANE2, MTR, CDKAL1, PARS2, ATAD3B, RBM34, CASTOR1, FMO5, CR1L, ZFAT, PSMD7, ANKS6, STYX, EPHX1, TFG, SEPSECS, GTF3C5, CCT5, NMT2,
TRUB1, TCP11L2, ELOVL1, BMI1, HEATR6, BDH1, GALNT16, GTPBP8, GDF5, CLK4, ELOVL6, DNAJB6, HACL1, SLC16A6, ALDH4A1, HMBS, STK32B, SALL1, SLC2A2, C19orf84, TNFRSF21, ZNF674, LMAN2L, SHLD1, PICALM,
UNC93B1, DDX24, PPHLN1, NSA2, BCL7C, GTF2E2, TMEM164, PCDHB2, PBX1, WWC3, NDUFS1, SLC25A12, KLHL5, SLC35F6, SEMA4A, PLD2, ZDHHC24, ZNF680, AARD, HCFC1, TAF1A, SHF, TMEM41A, PITPNB, TFF3,
SERPINB6, SP8, NANS, ZNF626, ZRANB3, DESI2, GOSR2, EXD1, NIP7, FABP1, SMAD1, ZNF283, ABT1, TAF7, INCENP, AUP1, RPS17, FGF2, GEM, ACVR2A, ZNF865, ADGRG3, ANKLE2, FAM151B, PTGES,
CRYBG3, CDK6, CCDC71, EIF2S1, HNRNPC, B3GALNT1, EMC2, ZSWIM3, PGM1, PRKAG2, HMGN3, DENND4B, TBC1D17, ANKRD52, SNX3, PHF13, PCBP2, SYNGAP1, TOGARAM1, NPTX2, GCFC2, MPHOSPH10, MYH10, EIF2S2, BAIAP2,
UBE2L3, PORCN, GABPA, PPIG, FKBP11, FAAP20, TSR2, TTC12, SMDT1, CRIP1, PITPNM3, DEPDC1B, MORF4L2, CAPZA1, MAPK8IP2, MTSS1, LSM10, TRIM59, TBC1D23, GSTP1, LIFR, CDHR4, RINL, MAMDC4, ZNF793,
KRT19, GADD45G, ZNF511-PRAP1, TNFRSF14, PCF11, AHDC1, ZBTB10, ASGR1, SLBP, S100A13, USP10, ATP13A2, ARPIN, ABRAXAS1, AKAP8, SNAPC1, PLCD3, WDR45B, CLDN19, ABCC10, LARS1, ALG1L1P, IFT20, HIRA, SH2D5,
DEPDC7, MRPL36, ANKS3, CENPO, ANKHD1-EIF4EBP3, USP51, GAREM2, ASCC2, CENPT, HPDL, LYRM2, DARS2, CUL3, RUSF1, RNASEH2C, ZSCAN21, AGAP3, ZBTB2, SERTAD3, ISG20L2, WDR91, RABEP2, ZCCHC4, NMNAT3, DSP,
SHMT1, ATP11A, TMED5, GAB2, PDCD11, ARHGAP21, SYT7, RAB9A, PIP5K1A, C1orf74, SMC6, TOMM5, TRIM58, GTPBP1, B4GALNT4, TRAF7, RBM6, ALG10B, RGS12, MAGEH1, ENY2, GDF6, DNAAF3, SMIM10L2A, UTP3,
ACSL3, IFT122, SURF1, RANBP1, P4HA1, SYNGR3, GALNT11, CPSF4, SCN3A, PITPNC1, TUBE1, PIWIL4, ILRUN, FAM76B, TOR4A, UBXN1, SH2D3A, CARMIL2, ZNF2, RARG, VAMP1, JAGN1, ATP6V0C, LIMK2, PROS1,
SVIL, PML, CPA4, PDLIM7, POU6F1, KLHL27, DHDH, SRXN1, ACADVL, FAM222A, RWDD2B, B4GALT7, FXYD3, UNC5B, SNX22, GID4, MRPL18, C5orf52, PHKB, RCL1, ING4, ZNF398, GLRX2, ZNF800, RSAD1,
TSR3, PBRM1, PNPLA2, BLOC1S4, PSMA6, CCNJL, DCLRE1B, ZNHIT3, RNF34, GPRASP3, BPGM, RAP1GAP, FAT1, ARPC4-TTLL3, TAF1D, USPL1, BTG3, SFXN5, HIVEP1, C1orf216, CWC27, BBS12, ZNF33A, PSMB4, SQSTM1,
ZFP3, PIERCE2, SPATA33, INO80E, TAX1BP3, PACSIN2, CEP57L1, MEPCE, CDR2, TBC1D24, IFT46, GRK4, PSMA3, STK10, PABIR1, METTL2B, GPR180, LRRFIP1, NOX5, NUDT6, HCST, EPM2AIP1, PDCL3, SEC62, SMARCD3,
GFY, LCMT2, URM1, AASDHPPT, PSME2, TFAP2C, HLX, GATA1, TEPSIN, WASF2, SYN1, PLEKHF2, ATF7-NPFF, PINX1, DPM1, OXNAD1, ZNF480, SENP3, MARS1, KCNK5, ANKHD1, SPAAR, CRB3, MAD1L1, SLC27A5,
JAKMIP1, TMX4, ACVR1, ATP5F1E, RAB3GAP2, AP5B1, ABCA4, CYLD, ACCS, HDAC5, JOSD2, CCDC157, DNALI1, ZSCAN12, LRRC27, COX18, ACOT8, NIN, TPM1, DTX4, CD33, COMT, MKRN2, PPARG, LDB1,
CDK2AP2, SLU7, SLC35D4, PODN, CCNDBP1, TIGD5, NR6A1, ABCA3, CENPL, MFAP3L, CEACAM7, SLC16A3, NCAM1, BHLHE22, ISY1, PAN3, CA5A, WDR4, PAN2, FST, MRPS9, ARG2, DBT, CABP1, TMEM132A,
MYNN, LIX1L, ST8SIA1, RPL13, TMEM165, CHTOP, TUSC2, MCM9, NT5C2, KAT6B, CCDC62, WASHC2A, PARG, CFAP97D1, PRDX3, SH2D3C, HPS5, RPL7A, ANKRD28, PPIH, EPHX2, IPO11, GTF3C1, SLC39A14, ZNF625-ZNF20,
KLRK1, CYB561D2, ICA1, NUDT19, RPL19, NOMO1, WBP1L, VWDE, HRCT1, GXYLT1, MRPL3, SPOCD1, TMA16, PECR, HINT2, TBC1D12, GALNT12, INO80, LATS1, TBX3, ST6GALNAC6, NPTXR, ECT2, HMGCS1, SAMD4B,
UBOX5, MAPK1IP1L, LCLAT1, ACP5, HAUS3, UCN, UBP1, FAM131A, NPLOC4, RNF123, ARL1, CCN2, MAPRE3, SENP1, ARPC4, PAM, IQSEC1, GART, PNMA8A, TBX6, FAM120B, PDCD1, HEY1, FASTKD1, SLC35G6,
UBA52, ZNF500, IL12A, ALKAL2, NKX2-1, STRADA, ZMYM5, ZMYND8, CCDC134, NDC80, C8orf82, KPNA7, NBPF26, SEC13, NRBF2, SEPHS2, ADGRV1, ZNF621, COMMD9, HNRNPDL, TSPAN3, CDK5RAP3, ELAC2, COLGALT1, TXNIP,
CLK3, ATP5PF, TOMM22, SERHL2, ALG9, LMTK2, PPOX, CXCL12, MXD1, TMEM82, SUN2, BTC, DIO1, TUBGCP4, TEDC1, HBEGF, UBAC2, EPHB3, ITGA5, SERPINB10, CARMIL3, IDH3A, KLF3, CCDC137, NEMP2,
CRKL, CENPA, GMEB2, IER5L, KLHDC1, SMIM29, ABTB1, NRDE2, KLHL36, THUMPD1, SH3RF1, CCDC6, EML6, MAFF, MAPK13, LAMP1, MAPT, IFT70B, REV3L, TEX22, DUSP10, ZNF483, NEK11, PYURF, GMFB,
DDX18, CROT, CCDC8, ZNF443, DCUN1D2, NT5C3A, DCTN5, DFFA, STK25, LDHD, SEPTIN10, MCM5, LFNG, CIB1, CGB7, CACNA2D1, CYC1, ZBTB24, ABHD6, C16orf46, RLIG1, DDX39A, EIF2B3, SLC2A11, CLPSL2,
MUS81, SLAIN2, ACSL5, STARD7, EZR, EXT1, SCAP, MAP3K14, TXNL1, LCN2, ANGPTL4, PCM1, CLK1, RPL17, SHFL, POLI, GXYLT2, GTF2F2, RPS4X, NUP54, PCDHAC2, ADAP2, NGDN, HELLS, PSMD6,
NUDT21, MORC3, SMAGP, GPBP1, SLC35C1, HP1BP3, EHD4, CIAO3, TARBP2, RANBP9, SYNGR2, C1orf122, KPNA1, CENATAC, SLC15A4, GEMIN6, TWF1, MEX3C, RNF11, SEC14L4, TRAPPC14, RPE, KCNK12, LASP1, LEFTY1,
CNIH1, TMEM87B, SPAG7, NPW, C11orf65, OTUD3, MATK, TMC7, PHF14, PRKACB, SPAG17, ZNF761, ROR2, SSX1, DEF8, ALMS1, ZNF557, LNP1, CSF3, DCAF6, POLR3G, PDSS1, RAD21, MYO5A, PPP1R9B,
CFAP298, SCFD1, HOXC5, MTMR12, SYT6, ZNF324B, MFRP, CFAP184, PISD, RSRC1, RBMS3, CCDC85B, CHAC2, RBM43, PYGB, SELENOS, ZC3H11D, ATN1, INHA, NXNL2, ACTN3, DDB2, TM6SF1, TRAJ50, WAPL,
SPTLC1, SAMD14, MCU, GALM, NUB1, RHBDF2, CCDC90B, ACTR3B, SLC27A3, TIMM29, C2orf92, ARL6IP1, VSIG10, NFIB, NFKB1, MORF4L1, SYT10, C1orf35, ZNF195, FZD4, MRPL33, ZNF652, CYB5B, ELOVL3, PTPRE,
PGM2, B9D2, NEK2, SLC25A40, FMR1, UBE3B, C10orf71, LANCL1, ALDH9A1, BRPF3, PNCK, SDC3, OCLN, LIMCH1, PGP, DAAM1, KCNG3, RNF113A, DHFR, CDC16, SERINC3, NAXE, PRPF40A, RND1, NEK9,
ICAM1, PON2, KLK13, WDR27, ERLIN1, ZNF606, MORC1, NTAN1, NDUFS3, EID1, POLR1A, RNF128, CDK20, ATOX1, CDH24, ERLN, NELFE, SPOPL, IP6K2, ATAT1, WHRN, XRCC3, ANKRD45, TRDJ1, CENPK,
INTS10, AQR, ARFIP2, RND2, ARRB1, PTEN, LYPD5, PSMD8, DOCK1, TRMT112, KCTD8, PCYT1A, QRFP, VDAC3, ZNF548, DPF3, MFSD1, ZMYND10, STN1, SON, NEU3, RCCD1, PCID2, EGFR, MBD6,
C12orf43, NCAPG2, METTL21A, MED19, DNAI7, HINT1, RARRES1, POLR2G, KIF13A, PACS2, ALKBH5, MARS2, APOBEC3D, PIK3R4, NRP2, TOMM7, ZBTB4, TCIM, NUTF2, ATP2A3, TDRD5, LAMA3, MRPS5, LEMD1, FAM91A1,
ROCK2, TSPAN19, NFKBID, SRP14, TMEM116, PDZK1IP1, CHMP1B, BRI3, CTNS, CFAP210, AMMECR1, ACBD3, KDM2A, ABHD16A, RNF182, ZNF644, ATMIN, SMAD5, CHRNA9, MED7, DNPEP, SMARCA4, UBE2A, PSMD4, COL20A1,
RBBP7, CNR1, EEFSEC, GCN1, TRGV1, CCKBR, MRE11, SPRY2, ATP5ME, RRP36, POLR2A, MARCKSL1, YWHAB, MAK, FBXO33, GRXCR2, SUB1, LBHD1, CWC15, SEC24C, ZC3HAV1, MTERF4, XPR1, HNF4G, BMP8A,
IFITM10, MRPL44, EEF1E1-BLOC1S5, KIF18A, SLC39A3, TSPAN11, GHR, N4BP2L1, CSNK1G1, CHIT1, CEPT1, ZNF805, COX19, RFXAP, ZNF678, MRAS, ABHD15, ZNF281, INPP4A, KLHL28, CD99, EML2, MTCL2, TRIM46, MYADM,
CSTF3, TRMT13, TSKU, ALDH2, SHH, MRPL39, SGF29, TXNDC17, SOHLH2, SYN2, TMEM63B, ATG12, CCDC171, SELENBP1, ATP2B1, ZNF774, TBCE, PCDHGB7, HERC1, RPL39, METAP1D, ODAM, NEDD1, BICDL1, AGGF1,
PDE3B, ARV1, EXOSC7, SLF1, USP1, RP1L1, PITPNA, SUZ12, TRDV3, RBM20, FBRS, POLR3K, TMCO6, SLC38A7, KCNJ6, PHB2, PLEKHA2, MRPL9, ENTPD7, CCDC121, GMEB1, EEF2K, PPFIBP1, CCNT1, RHOT2,
MRPL34, ATP8A1, COXFA4L2, GNPDA1, KCNN1, IL17RA, CXCL16, CMSS1, ZNF718, EMP2, PSMB8, QNG1, TNNC2, USP28, SH3GL2, TOP3B, ZNRF2, PRMT9, LST1, ZNF324, DDHD1, AMFR, ZNRF1, ERCC3, FLII,
RPL15, SIGIRR, HSD17B14, ATP10D, ARHGEF12, CRIPT, OBI1, COPS9, ZNF335, TMEM106B, BLZF1, ZNF76, OSBPL8, KCTD9, CDKL3, RCHY1, PREB, TIRAP, NAP1L4, C6orf15, FUBP3, RO60, GCHFR, ILDR2, CHMP1A,
NHLRC3, FBXO7, PEG10, TBL2, CEP135, NUP98, AIG1, RPUSD4, NCAPG, WDR48, RBM8A, PCGF3, RBM3, CD151, PODNL1, H3C15, TRIB2, BNIP3L, C15orf40, CCP110, CAPN15, SLC17A5, MMEL1, SWAP70, OSTM1,
LTO1, PDK3, FAM162A, MAP2K5, EIF4A1, KMT2A, RPP30, SNX31, CSK, TBL1XR1, CETN2, ACER2, TTC17, ZNF350, EFCAB11, CALM2, DRC7, GFOD1, TBC1D20, ARL2BP, MNMIP1, PTS, HAGH, HRH3, PHF2,
TOR1AIP2, SLC2A10, GOLGA1, HLA-A, NBN, TYW5, EEIG2, FHOD1, CDK13, ATG10, NMD3, ELP6, SLC9D1, ELAVL2, HNRNPAB, BKGD, FNDC3A, MITD1, C19orf47, ADD3, EIF4G3, OSBPL9, METTL27, KLHL26, NUP50,
EFR3A, FAM3B, KCTD20, KCTD5, NT5DC3, GNAT1, MSMO1, ARMH4, PTPRM, MEGF6, KCNJ4, LTAP1, CLDN14, MRPS26, ALKBH3, AZIN2, PCOLCE, HAUS7, NUP93, ZNF274, BBS10, ERCC5, KNL1, KIF1C, CEBPD,
TRBJ2-5, ATL3, SETMAR, RIN1, MAST1, DPP9, WDR43, OSBP, MBTD1, MTX1, BEND6, TRAJ33, ZNF114, ANKRD2, NUP85, KDM4A, DMKN, AEN, KLRG2, POM121, HID1, ELOVL2, B3GNT7, IGF2BP2, NDRG1,
IDS, EHD1, PEX7, ABCD3, COG2, PTGR3, CUTA, MDC1, CLN5, TAF6, SLC2A13, ZNF512, RAP1B, PRCC, NOM1, CCDC152, ZNF639, TTC6, CUL4A, NTRK1, TMEM64, B3GLCT, FCMR, GRPEL2, CEP162,
FKTN, SCN5A, LOC730098, GFI1B, TGFB2, C1GALT1C1, ULK1, ZSCAN2, UGGT1, EVA1C, PSMC6, MKRN3, CLIC4, RIDA, SCLT1, SLC29A1, COL9A2, RSPH1, STIP1, CSPP1, DHCR7, SOCS2, UBE2T, ANKMY1, METTL26,
ZGPAT, STARD5, STX17, TMEM35B, CNTD1, ARHGEF18, GUSB, THAP12, RDH13, ZNF799, ZNF497, TRIM16L, ZMAT4, BCOR, LAMB1, HM13, RNF213, RPGRIP1L, PARL, SCRT1, THTPA, MAN1B1, EXOC3L1, STEEP1, TMEM14A,
AFG2A, PPWD1, PEX39, MED9, MASP2, GPBAR1, IRF9, ACTR8, PRDM11, PPP2CB, ZNF317, CAPNS1, EDN1, NBPF11, ZNF518B, PCYOX1, RNF2, SPHK1, CDT1, PRDM15, NLRC3, ANAPC13, ARL6, PDPN, TAS2R14,
R3HCC1L, STARD9, SARS2, NAIF1, WDR54, POLL, EPHA4, XTBD1, STUB1, SLC9A7, NPFF, SIX5, N4BP3, POLR3D, MAPRE1, INO80B-WBP1, NFIX, BSDC1, RSPH6A, ALG13, ETNK1, GRB2, PRR12, DNAJC17, NASP,
GNB5, CERT1, RAPGEF3, ZBED1, NEBL, TPM4, RUVBL2, LMO2, SLC15A3, MSMP, TCERG1L, RDX, EOGT, GID8, ACAA1, MPZL3, BCDIN3D, INTS12, CDC25C, DRAM2, RABEPK, GPAT4, ATP6V1F, PCGF1, RAD51C,
TVP23B, KLF11, DERL1, MYO7A, RRAGA, ZBTB1, PFKFB1, MRPL41, ZNF367, HMX3, LARGE1, OSER1, SRP72, PGRMC1, NUDT17, DDX3Y, FCHSD2, NR2C2, DOCK4, KIAA0825, HJV, EIF2B4, PHKA2, AFF4, SPATA17,
IFIT2, PTPN21, ANAPC2, PSMB7, LRP11, PPP1R18, EIF4H, RIOX2, CHST13, RAB13, SH3GL1, IQCB1, CACNB1, FANK1, PTPN2, TIMP1, YIPF6, MIOS, CAPZB, RANBP10, ZWILCH, MAN2B1, TMEM272, VGLL4, TMEM243,
NR3C1, CCR10, TRBV9, EREG, SIPA1L1, CCNI2, LATS2, MBD2, SENP6, API5, PRKCZ, E2F3, CYTH2, UNC45A, ZNF488, RAB2B, NEMF, RPGR, H2BC11, LSP1, THOC6, UBA1, LTBP1, SGK1, COQ10B,
SUGP1, VAX2, AKR1B15, NSUN5, TAF13, ISOC2, SRRT, CTSF, KIAA1671, HDAC2, ERMAP, NAALADL2, DHX32, TRIM8, DPF2, TRAJ34, TP53BP2, C9orf40, FZR1, ZNF749, LEKR1, CEP250, FCGRT, SERGEF, PSMD10,
ANXA5, ZNF850, KMT5B, SRRM5, CHCHD6, SRSF10, SLC5A9, HIC1, FANCI, YIPF7, PIAS3, ZXDC, PLAG1, ALG12, MESD, ACTN4, NGEF, SLC25A45, TASOR2, YRDC, ANKRD54, CLCF1, ZNF852, FBXO41, C2CD5,
ELAC1, MCRIP1, TMEM107, RFLNA, RPS6KB1, C6orf136, PRMT6, STMN1, TMEM167A, OGFOD3, TIMMDC1, NF2, DNAJC25-GNG10, DIS3L2, CTNNB1, OSCP1, ANKRD13A, ACTR1A, WNK3, KLHL9, ZMIZ2, TMEM219, SRSF8, STAMBP, SLC40A1,
BCL9, PHF5A, DPP4, ALDH7A1, LIPH, APBB3, MEAK7, ZNF764, PLA2G6, FGF1, PFKFB3, PCGF5, DUS4L, BTBD6, RPL9, MYPN, USP24, STAT3, RAD50, ZNF202, PPIE, TRMT1, ANKRD18B, NEFH, ATP5MK,
TSG101, DNAH10, CAB39L, TTLL12, HIF1A, NARS2, TXNRD1, TRAM2, PPM1H, TTF1, PLEKHA4, MADCAM1, KIAA1586, DNAI1, GEMIN8, GNGT2, PAQR4, MOCS2, SULT2B1, AK4, RAD17, SHROOM2, LY6E, SPTBN4, EARS2,
QSER1, ACSS2, PRRT3, CLSTN1, ADAMTS9, CD69, PDLIM1, KHDC4, CLSPN, CSNK1G3, KCNT1, THOC3, TMEM209, SNAPC2, LBH, CNOT6, ZNF699, EIF4B, NAGA, MPND, GDF7, C12orf60, HACD4, FTSJ3, DTNA,
SPC24, SP5, YARS1, RHEB, SDHB, HENMT1, UQCC5, ASL, INO80B, SOCS4, ANGPTL6, DRAXIN, TMEM238, TTC9, DOCK9, PIK3CB, TLE3, SLC12A3, CMC2, PAK4, BCL6, HAS1, LPAR5, RAN, LARP1B,
CYP51A1, ESAM, SOX6, BCKDHA, C1orf116, TMEM117, MEF2A, RSPRY1, FGF8, POFUT4, PRPF38A, LRAT, SLC2A1, CST9, COPA, SMG6, XPO4, UBC, CCDC59, DNAH14, KIF27, H3-3A, GGA3, AFF1, BAALC,
FOXH1, AK6, SPATS2L, KDM3B, BCAR1, TENT5A, ARPC5L, OXCT1, FGF9, PFKM, TJP1, RIOK1, AJUBA, NOL8, SRSF11, NMRAL1, NXPH3, AHSA2P, PCDHGB1, VANGL2, CEP57, GINS1, AKAP1, PWWP2A, SIRAL1,
TSPAN31, PTPRS, MAP4K4, TMEM97, DSCC1, DDX25, PGAP4, GADD45B, SMG1, LYZ, UFSP1, SAMM50, PRCP, EPHA2, THG1L, PRIM1, TUBG2, TBCEL, FLRT3, MFSD11, TLE4, ANXA11, ANKRD34A, TSPAN17, TMEM242,
CNP, TTLL1, OAS1, WDR11, EIF4EBP3, RGS9BP, CCT7, SP140L, H2AX, ZNF322, LRRC37B, ZEB1, BRF2, POLR3A, MBNL3, PLIN3, TMEM167B, DGKQ, PFAS, AP5S1, TOX4, PPP4C, WRAP73, ZYX, CHRNA7,
PUF60, CFAP57, PHTF1, OPHN1, SCGB1D2, CD320, SPATA2, ST6GALNAC1, MTA2, CCND2, PCSK1, RNF227, AKT2, SRCAP, CPTP, PAPOLG, CNOT8, TMEM11, TSC22D3, YTHDF3, LRR1, ANAPC11, LAPTM4B, LINC03040, ZNF257,
KCP, DNAJC5, POLG, ZNF629, RSBN1, TUT4, ZNF397, TTLL4, SFN, CLN8, NSMF, ATP5MC3, DGAT1, ATL1, ZIC4, FAN1, CAPZA2, TM4SF4, CCDC9B, SELENOF, CERS6, EIF3E, ETV1, IL23A, P4HTM,
PRXL2C, STX18, ARF3, DUSP4, DVL1, FBXO47, RUNDC1, PRDM2, NEK5, APOA2, FLNB, LAMP2, PRR5, UBXN2A, DYNLL1, CD46, ITGA2, GPN3, TRIM65, GATAD1, PTPN7, ZDHHC7, MARCHF3, GMPR2, ETF1,
PTAR1, ESRRA, GAS1, ZMYM3, OCIAD1, TEX9, PRSS21, CALCB, WIZ, FNTA, OLFM1, NPHS1, MKRN1, DHODH, POU2F2, STMP1, PHC2, HOMEZ, RPUSD1, SEC24A, GLCCI1, NUDT2, FAS, MTERF2, DUSP2,
FYTTD1, RTN4R, AZGP1, SARAF, ALDH1B1, RNF31, SGPP1, PGBD2, TRIM38, SELENOK, KCNMB4, CALCOCO1, TMEM62, NACC2, MED25, DOC2A, SLC25A16, TCAF1, LYRM7, AKT1, KLF13, SLC29A3, ZMYM2, RHOF, RAB12,
KCTD18, SOX3, LRRC58, KANSL1, NLE1, ZNF14, ASB7, GLRX, MARCHF5, ATP7B, NCOA5, PIF1, FBXO45, RAD21L1, TRIM5, ARMH1, AGT, PYCARD, ERFL, LRRC43, GPER1, TRAPPC10, ADRA2A, PNPLA4, DBF4B,
AMMECR1L, ZBED3, ZNF200, ADHFE1, FAIM, ASPH, CHIC2, CRACDL, DNAJA2, MRPS35, SLFN12, RAB5IF, ANP32B, IFT54, MINK1, ATG4B, GNAQ, GRN, TGS1, ARHGAP11B, PDCD2L, POLA1, KLHDC8B, TRAJ46, CYP2R1,
MDN1, TMCC2, NEK7, KLHL11, SLC16A9, NENF, RAB3GAP1, PXN, ZC3H4, KIAA0586, CARD19, MICALL1, PIP4K2B, TRIM26, SESN2, AP4B1, NAA35, SNRPF, IRF2BPL, RRP15, DENND2D, RND3, ZBTB8A, KCNF1, ZSWIM7,
N4BP2L2, NDUFA8, PAK6, MFSD2B, SNRPC, OXSM, RCOR3, SCAPER, GATA2, NR1H3, H2BC15, DND1, PSMD3, UPRT, EPHB6, GCSH, NOTCH2NLA, TMEM160, EDRF1, RNPEP, TMEM50B, LYAR, RPP14, BABAM2, VAPB,
SDCBP2, L3MBTL1, CDH1, PTK7, TMEM18, GRHL2, TSN, ZCCHC9, GABARAPL1, THUMPD3, RNMT, CDC123, PHF20, PM20D2, OSTF1, CIART, DISP3, CIZ1, ENOPH1, ARRDC3, KMT2C, TDG, HES1, CHST3, UNK,
ULBP2, TMTC3, CDS2, TOR2A, NPIPB2, SDC2, PPP1R35, RCOR1, EPHA7, ASCC1, ZCCHC10, GLTPD2, PDE8A, DCTN6, ZNF34, ZNF141, MROH8, ARF5, C1orf174, PCDH9, HADHA, MOSMO, TNFAIP1, TAOK3, SLC12A6,
GPRC5B, CTSZ, HSD17B8, PCDHGA1, CEP290, ZNF737, HSP90AA1, LSS, CYTH3, SLC17A7, APPL1, QSOX1, HTRA2, CLASP2, CDC37L1, ATF6, ZNF607, MAGOH, VMAC, MAN2A2, TMEM41B, SUN1, TRIP11, CHMP2B, CMPK1,
MTHFSD, GTSF1, TMEM144, CDC45, AKAP9, MSRA, USP22, PMF1, WRAP53, GLT8D1, CTNND2, MTHFD2L, GSTM1, TFF1, RARS2, PARD6A, NEIL3, ATM, HUWE1, GPC3, AP5Z1, PTP4A2, ZNF738, PDCL, PSMC5,
PYROXD1, TATDN3, FAM117B, SLC3A2, NBDY, CDIPT, SPATA32, TEX53, NEK4, EPC1, CHMP5, GCA, LRP6, RIBC2, DNAJB11, MEF2C, FBXW9, CLU, DMPK, RPS10, E2F2, FYN, TRIM25, TTC32, MIMS2,
ZBTB32, RBIS, FBXL9P, MYO9B, GNG7, LPCAT1, USP14, CDKN2C, BAIAP2L1, ARHGAP12, ZBTB44, VWA7, ZNF121, DENND6B, G2E3, NRIP3, NSUN4, ACBD4, APPBP2, C3orf86P, GSR, HEXD, PCNX4, RECQL4, CIRBP,
ASAP1, ATF2, PRDM1, SLC13A5, TTC14, ADRM1, CNBP, PSKH1, C1RL, DHRS4, GALC, BCS1L, HOXC13, TNPO2, EXOSC8, CSNK2B, USP46, ZBTB14, WASHC4, TST, RNF4, TMEM234, SERBP1, EML4, ACAP3,
RIOK3, GATC, DNASE2, WDR45, IQGAP2, ZBTB11, PHOSPHO2, TSPYL5, CFAP53, TMEM33, FANCD2, XPC, BLM, MIB1, PGLS, EFNA5, TTI2, FOXK2, ANAPC4, WASHC2C, TACSTD2, TMEM115, HECTD4, SLC47A2, BTBD3,
UBE2D1, NEK10, ABI1, URGCP, RXRB, EHD2, PHF6, PKM, SLC38A12, KLF7, APOBR, ZNF280A, TUBA3E, TRIM60, TENT2, TP53INP2, RSPH14, BEGAIN, SLC35B4, PURG, ZNF225, ASB6, SOX12, KRT7, WHAMM,
PIP4K2C, CRADD, RTCB, CCNB1, SMAD6, SNRPE, STRN4, FAM168A, BORCS6, NR3C2, ZBTB18, GRIK4, VTCN1, C19orf33, GP6, SCNN1A, BORCS7-ASMT, CTH, MYO5C, TMEM170A, ZNF284, TRAJ6, AICDA, MYL5, RBPMS,
CELF6, ZG16B, GPR160, BEST3, VSTM2L, YWHAH, MPDU1, CAND1, RNF43, MIDN, LIMS1, DDX47, ARAP2, UTP18, EHBP1, PRR7, MTDH, NSUN6, NRG2, ALG3, FBXO28, SDF4, IFT70A, SPINT2, DCTN1,
C6orf62, KBTBD2, ZNF451, NAA30, C14orf93, MICU1, TSC1, ZHX1-C8orf76, ASXL2, RWDD3, ETV6, NIT1, NUBPL, TMEM101, GMPPA, UBXN2B, ZNF829, MRM1, SLC6A6, GCK, SLC6A9, EPHB4, TPRKB, VTI1B, CEP43,
SLMAP, C12orf57, VPS26A, CENPE, SLC35A3, FAM168B, RANBP2, FGFR2, PROM1, RSAD2, NOP58, RER1, KLC1, RNF215, ANXA4, KLHL7, ZNF43, SFT2D2, SGSM2, STX16, SUMO1, PDE4D, CEP120, SLC26A11, PRAF2,
KMT2B, GIPC3, ZNF410, APOC2, ERBB2, H2BC26, VIPAS39, ALS2, BTF3L4, ELF3, SLC33A2, IMPDH2, GNL2, WSCD2, PHB1, MYG1, KRCC1, GLB1, TMEM102, MRRF, HAT1, OXSR1, GLRA3, RASSF4, SMARCC2,
NEDD4L, SNX9, ZBTB7B, JAK3, NIPBL, COX5B, NSUN2, HLF, INTS3, CPT2, SHCBP1, ABCB9, RGS5, HNRNPUL2, PYCR2, VEGFA, ZNF567, DRAM1, SLC20A2, C17orf78, STAM, SHC4, MIDEAS, RRP9, PLPP6,
C12orf42, TUT7, ZSCAN31, APBA3, MRPL30, IDH3G, ZPBP2, ZNF582, LRRC57, CARD14, RRAS, AVPR2, NOL4L, SYAP1, VPS72, TBC1D31, CDK12, ZBED5, ZNF784, CTR9, ABCA2, RNASEH2A, ZNF160, PLEKHH1, RBX1,
ABCF2, PPFIA1, RBBP4, COA3, MAVS, FRK, SLC8A3, GCC2, COMMD3, ORC1, ARPC2, S1PR2, NDUFV3, FBXO42, MPV17, ZNF526, IRF2BP1, MARCHF10, RMC1, NEDD4, UBR2, EIPR1, BAG4, ACD, EPS8L1,
MAGEF1, THOC5, LYSET, FAM149B1, ZNF57, VPS16, TPD52L1, PROC, NPDC1, DNM1, ELN, TMPPE, PTPRK, SGO1, ATP11C, KANSL3, ZNF485, FEM1A, DCAF1, OVCA2, AZIN1, ZNF417, PPM1D, B4GALT3, PHAF1,
GOLGA5, TSPO, LRRC40, INTS15, CCS, GLIPR1L1, SSR1, RTKN, REXO4, GINS2, MPST, EFHD2, ARSD, TRAPPC2B, CPPED1, NUMB, SNAPIN, CSRP2, POLR1H, LRRC23, DNA2, OFD1, DNAJC3, TARDBP, CNGA4,
MAPK1, RAD23A, HOXA4, CALCR, TMEM231, ERCC6L, TGM5, ATP6AP1, ZNF491, SLC35F2, ASMTL, RPS16, NUDT3, STYXL1, RPF1, NCBP3, FBXO43, PRPS2, MCOLN3, C19orf25, TPCN1, DHX9, APOB, UCHL3, INPPL1,
EXOC5, STEAP1B, HFM1, RBM18, CS, RDH11, SPATS2, NREP, KIAA1328, EEF1D, YDJC, RIPK2, PFKFB2, ZNF384, HSF2BP, SLC25A29, RNASEH1, MFAP1, KLK8, PITPNM1, N4BP1, MAP3K8, TMEM79, ZNF521, RASAL2,
SPR, RASL11B, FGF13, ABHD11, ZNF414, HES7, MRPL40, CASD1, AGBL2, INPP5D, DYRK1A, PCYOX1L, WDR59, ODAD3, ZNF630, CNNM3, SRSF2, NCBP1, GSTK1, GUK1, DCAF13, UBN1, RIC8B, DEAF1, DHRS2,
ESRP2, FIG4, EMSY, SHPRH, MGMT, CNPY2, RPL18, ZNF687, KLHL33, CDK16, SFI1, ZNF692, TIMM8B, KIAA0232, SPDL1, COL1A1, DISP2, POLR1D, DR1, PSMA2, ECE2, SRD5A3, SEPTIN8, STX1A, ZNF653,
SMIM7, ABR, LUC7L2, UQCRC2, PDCD2, PANK2, ADGRF4, CYP7B1, PPDPF, ABCC12, CENPF, HYCC2, DSG2, PYROXD2, SYNM, GK5, GRK5, ANAPC15, DGKD, IDH1, MRPS15, MTIF3, APP, HMMR, CENPU,
BRD8, BAG6, NRARP, HDAC7, ZNF587, COPS4, LSM4, RYBP, ZNF91, JSRP1, EPG5, AMDHD2, MED12, SYNJ2, RABL3, AHNAK, PSME3IP1, CANT1, STON2, USP39, CGGBP1, NDUFAF8, PFN3, SMO, CAPG,
TRA2B, PLPP3, NCK1, CATSPERG, SEC22C, URI1, DZIP3, MISFA, CDH15, C1GALT1, GGH, SMARCA1, MANF, SYNE4, CXCL3, PDXDC1, USP32, TXN, TEAD1, WDR18, PNRC2, HMOX2, ANTXR2, HAUS6, DNASE1L3,
MRFAP1, LITAF, SSBP2, MED8, STK16, CKLF, GRIN2A, METRN, ANKFY1, PTPRG, ZNF780B, INTU, TRPM4, STAM2, ABCC2, ADAMTS3, AANAT, TMEM168, RAX, TTLL7, ZNF71, PPP2R3B, JUNB, ATP5F1A, VKORC1,
GRAMD1B, GBX1, HDAC10, BYSL, IDI1, MYB, PTPMT1, LYPLAL1, PRELID1, MANBAL, INSR, NMNAT1, SH2B1, CEP76, THOP1, RABGEF1, SLC30A9, EPN1, CPSF3, ANO7, SLC35B1, MSTO1, PGR, WNT7B, RNF169,
LMF1, GAA, TRPV3, GFI1, FTSJ1, DHX36, NFXL1, EIF4EBP2, ULBP3, PHIP, POLR2J3, HIF1AN, ZBTB41, TCF7, NAGLU, ATP5F1B, VPS8, NLGN1, SRI, PTGER3, BOLA3, DUS1L, PPP1R36, DUT, SLC35G2,
CEMP1, HAX1, MARVELD3, ZNF7, MTCP1, TAFAZZIN, PFKFB4, TM2D3, ERCC6, VIM, NDUFA2, DEK, ATAD3A, GIN1, NUP214, GPR20, GCH1, SYNRG, MTG2, MCM4, AVPI1, MRPS27, SLC25A42, ESPN, COX6B1,
CSTF2, ARMCX5, CD55, CSNK1E, IFT172, DLGAP1, MRPS18A, YOD1, INIP, TSSK6, EOLA1, SP1, ZNF549, PTTG1IP, TBC1D15, SLC25A35, SACK1D, SKA3, GLIPR2, GRIPAP1, BICRAL, BMP6, ZRSR2, ATP5MG, PKMYT1,
GCLC, ITGA4, NOP56, SLC67A1, DTX3L, TCF4, EHD3, LSM8, ZNF611, PPM1J, TNRC6B, SLC25A36, TFAM, ASB4, SSRP1, C21orf91, SNAPC5, GFOD2, MTMR4, ENTPD6, CNTNAP2, CHL1, ODAD4, ZNF174, TMEM14B,
KIAA0513, MARCHF2, CCBE1, DDX49, SFRP2, RNF126, VRK2, SPRING, CKB, TRIAP1, GGA1, DNAJB14, SH3BP2, ANK1, DYNC1I1, ST20, RNF41, PIP5K1B, ZFX, CA12, TERF1, MUTYH, ONECUT2, USP3, C20orf203,
PRIMPOL, PTBP3, ATP6V1A, MS4A1, LDHA, RUFY1, YIF1B, EIF4E1B, SLC25A21, SMS, LONP1, ZMYND19, TEAD4, CCNP, RMND1, PIGM, KAT7, CXorf38, ZNF620, FBXL5, SLC9A1, UNC119, SLC22A5, GSK3A, NPL,
PSD, NDUFA3, PTTG1, SCNM1, MFN1, SEMA4B, AKIP1, MRPL54, RACGAP1, SERTAD2, ZNF708, FOXS1, BCAP29, THRAP3, ZNF253, EIF4G1, FGFR3, DNM3, ATP8B1, SMC3, ZFP36L2, FZD5, CCDC106, SEC11A, SKAP1,
ZNF23, IRX2, TMEM271, PARP10, HOXB6, ZMPSTE24, METAP1, DLG4, SCRN3, NUBP2, UQCC3, ACVR2B, ST3GAL3, LTBP3, PRUNE1, UFL1, POMT2, CNPY3, RAB24, CCDC32, CSF2RB, FIS1, LZIC, DEPDC4, SHISA5,
ARHGAP44, GHITM, MLKL, H2BC14, TLL2, CD40, NBL1, NDUFA5, PWWP3A, SYNJ2BP, ABHD12, IFRD1, ELP2, DPYSL2, KSR1, TBC1D8, FMN1, CORO6, ELP3, PDIK1L, ATG14, PRKCSH, APOO, SLC5A3, RASGRF1,
TRAJ12, PSENEN, EPS15L1, AK3, COL19A1, CAMSAP1, KAT2B, DSCAML1, NAE1, ASB3, SPATA4, MYH9, AIFM2, ZMIZ1, MCTP2, FKBP8, AIMP1, KBTBD3, AP2A1, AURKC, NRXN3, KCNB1, CHTF8, NBPF1, PPARD,
EIF1AD, DNAJC28, IER2, PLPPR2, SPOCK1, RIC8A, YLPM1, THRB, RPL35, IQGAP3, DENND4C, ACAD10, NUP58, WWTR1, SLC25A4, RP9, VAPA, ANKRD26, SAXO1, RPS6KA1, PPP4R3B, GNAS, KAT2A, NFE2, FSIP2,
OTUD1, TIMM23, JTB, TYW1, SIGMAR1, CHMP4B, IVNS1ABP, TSPAN14, ANXA6, POGLUT1, ZNF772, NFU1, KLHDC3, SMIM12, SUGP2, GATM, PLCH1, TGFBR2, STAT5B, MRPL12, NEUROG2, UPF3A, RFX3, SCNN1G, TFRC,
ERMARD, PSMA5, SERINC4, ARHGEF37, KYAT1, GATA4, TRAJ44, PCDHGA2, MED27, ZNF431, MTCH2, ILKAP, ICAM5, DNLZ, PIM1, TOR3A, GATD3B, MAP3K20, SNRK, ATG5, PEX12, L1TD1, TEX30, SNRNP35, MALSU1

Transcription factor: GTF2F1 (general transcription factor IIF subunit 1)
